Organism: Homo sapiens
Source: Alliance of Genome Resources disease annotations
Evidence codes: IAGP association of genotype and phenotype

Associated genes (1):
- CHN1 (chimerin 1): implicated, IAGP

Disease: Duane retraction syndrome 2
A Duane retraction syndrome that has material basis in heterozygous mutation in the CHN1 gene on chromosome 2q31.
Identifier: DOID:0061028
Synonyms: CHN1-RELATED CONDITION; Duane retraction syndrome type 2; Duane syndrome type 2; DURS2
Parent terms: is a autosomal dominant disease; is a Duane retraction syndrome
